Transcription factor: IRX3 (iroquois homeobox 3)
Species: Homo sapiens
Database: ChEA3 tissue library, heart
Content: genes co-expressed with the factor in samples of this tissue

Co-expressed genes (300):
ELFN1, MOB2, CTNNA2, WRNIP1, CCHCR1, ZNF513, PTPN6, TMEM200C, KXD1, CACTIN, GMEB2, NPTXR, OSBP2, STX11, BSN, HOMER2, DAPK3, NFATC1, MLLT3, IDH3B, ESPNL, TMUB1, SMAD7, ZNF584, DPY19L2P3,
ADAMTS7P3, CSK, RPH3AL, ABHD1, TESK2, SPATA33, FAM227B, TAGAP, GPR88, GP1BA, CUX2, SH2D4B, MCHR1, C7orf25, GLRA4, WDR87, FPR2, DRC1, HSPA8P5, RP11-482L11.1, KRT8P37, AC018442.1, OR5M7P, OR2T3, RP11-359P18.7,
RP11-146F11.3, CYP4F22, RGL4, SYCN, CALHM4, SLC25A1P1, MARK2P17, AC009120.8, HDGFL1, COL6A5, MUCL1, FAM170A, OR10G9, VN1R64P, FKBP1C, GPR32, OR2T34, KRT8P34, KRT8P21, DBX1, FEN1P1, KRT8P50, KRT8P13, OSM, GOLM2P1,
RP11-209D20.2, KRT83, RP11-510M2.4, FAM186B, SORCS2, RP11-578F21.4, NMUR2, RPL23AP75, KRT8P42, ZNF414, ZNF177, PTPRN2, DNALI1, AMER2, SPAG16, MIA2, TRPM8, RP4-673D20.3, WNT4, RP11-334L9.1, RP11-713H12.2, SLC10A6, OPRK1, CYP27C1, TRPV3,
TTLL11, RGSL1, SLAMF6, TARBP2, RTN4RL2, NWD1, SLC6A20, KBTBD6, SLC7A4, ZNF239, ALOX5AP, CHRNB2, PACC1, F2, SLC25A38, LRAT, ADAMTS17, BANK1, TRIM47, HOXA11, SEC14L4, RBP5, TMEM218, TTLL10, ELMOD1,
SLC35E2A, SYK, NIF3L1, NFKBID, PABPC5, HTN1, RSAD2, RPSAP52, ZNF350, SNX20, PPP1R1B, GTPBP1, TLCD3B, NACAD, MRPS5, STPG1, SLC13A3, MED19, EPHB6, KEAP1, ZNF596, SLC14A2, RNF19B, AGPAT3, DHRS2,
PPP1R13B, SLC25A25, FOXD1, CEP128, FIGNL2, STK31, RSKR, CDK16, EDC4, LBX2, QTRT2, SLC35D4, SLC9A6, CREBZF, WDFY4, LRRC8C, ZNF112, GRID2, ZMIZ2, CLEC16A, TRAPPC4, BIN2, GLB1L3, RIC3, PRKCD,
ALKBH7, HERC2P9, CNPPD1, SALL4P5, SCYL1, NCR3LG1, DIP2A, CHST14, APBA1, CYP4F29P, H4C1, WDR72, MC1R, CPT1C, SLC11A2, THSD1, BLOC1S1, CIAO1, OLA1P3, KRT8P46, NECTIN3, CIZ1, CFI, ADGRA3, MEN1,
APLF, SNW1, UVRAG, LEO1, RIOX2, KAT7, NOL3, ZNF639, HCLS1, PANK2, EVC2, NKX2-5, IRX5, WRAP53, GREB1, AC087499.5, RGS2, KLHL29, INTS7, RPGR, CYP17A1, LGI4, PKD1P6, ZDHHC18, NUDT22,
FAR2P1, MYBL1, RUBCN, PPP6R1, CCDC82, ALG1L1P, MAPK13, EEF1E1, PLPP2, IFIT2, PLCB2, DYNC2I1, CRLF3, TRPM4, NANOG, FKBP1A, FHOD1, STAG3L2, DHX38, ZBTB46, PTPA, GTF2E2, TRAF4, GCOM1, NAB2,
SCNM1, NUP42, TBX2, GABBR2, EPN1, C15orf61, HSBP1, NUP54, IRX2-DT, WFDC1, C1QTNF4, PCGF1, RAB3D, ZSCAN1, CAT, TBCK, ADRA2B, NEURL2, RASEF, ANP32A, RP11-5P22.1, MTF1, ERCC6, RTN4RL1, DTNA,
DENND5B, PPIAP25, MASP1, SCRN3, CC2D2A, GJA3, WNT2, AFTPH, IRX4, PRDM5, TPRG1L, NFIL3, APBB1, CREM, C5AR1, KATNBL1, STAMBP, IRX2, ADGRF1, GRHPR, IRX1, ROCK1P1, FEN1, ACTR10, CARD14
